GO term: ATR-ATRIP complex
Species: Schizosaccharomyces pombe
Database: Gene Ontology annotations
Description: A protein complex that contains the protein kinase ATR and ATR-interacting protein (ATRIP) and binds single-stranded DNA; ssDNA binding affinity is increased in the presence of replication protein A.
Identifier: GO:0070310
Parent terms: is a nuclear protein-containing complex
Aspect: cellular component
Evidence codes: IDA direct assay; IPI physical interaction

Genes annotated directly (2):
- rad26 (ATR checkpoint kinase regulatory subunit Rad26): part of, IDA PMID:10559981; IPI PMID:10559981
- rad3 (ATR checkpoint kinase Rad3): part of, IDA PMID:10559981; IPI PMID:10559981
